Organism: Xenopus laevis
Source: Alliance of Genome Resources disease annotations
Evidence codes: IEA electronic annotation

Associated genes (2):
- shh.L (sonic hedgehog L homeolog): implicated via orthology, IEA based on SHH (Hsa)
- shh.S (sonic hedgehog S homeolog): implicated via orthology, IEA based on SHH (Hsa)

Disease: solitary median maxillary central incisor
A tooth disease characterized by single deciduous and parmanent maxillary central incisor that may be isolated or occur with a range of other systemic anomalies that has material basis in heterozygous mutation in SHH on chromosome 7q36.3.
Identifier: DOID:0111380
Synonyms: fused incisors; single central maxillary incisor; single median maxillary central incisor; single upper central incisor; SMMCI; SMMCI syndrome
Parent terms: is a autosomal dominant disease; is a anodontia
